Organism: Homo sapiens
Source: Harmonizome dataset WikiPathways Pathways
Set type: pathway

Genes (10):
IRF9, JAK1, IL10RB, IFNLR1, STAT1, IFNL3, STAT2, TYK2, IFNL1, IFNL2

Gene set: Type III interferon signaling(Homo sapiens)
Link: http://www.wikipathways.org/instance/WP2113_r70107
